Relations of Homo sapiens TRIM62 in curated interaction databases, through Pathway Commons

TRIM62 interacts with CARD9 (BioGRID) [PMID 26488816, 27779380, 29073062, 33093067]; CNTROB (IntAct/BioGRID) [PMID 26638075]; EAF1 (IntAct/BioGRID) [PMID 32296183]; EPN2 (IntAct/BioGRID) [PMID 32296183]; EXOSC5 (IntAct/BioGRID) [PMID 32296183]; FAIM (IntAct/BioGRID) [PMID 32296183]; GLRX (IntAct/BioGRID) [PMID 32296183]; KRT38 (BioGRID) [PMID 33961781]; MYC (BioGRID) [PMID 36631876]; NRGN (IntAct/BioGRID) [PMID 28514442, 33961781]; NUP88 (IntAct/BioGRID) [PMID 28514442, 33961781]; PPP1R18 (IntAct/BioGRID) [PMID 32296183]; SFN (IntAct/BioGRID) [PMID 26186194, 28514442, 33961781]; SKIL (BIND/IntAct/BioGRID/HPRD) [PMID 15231748]; SMAD2 (BIND/IntAct/BioGRID/HPRD) [PMID 15231748]; SMAD3 (BioGRID) [PMID 23838884]; SNAP29 (IntAct/BioGRID) [PMID 26186194, 28514442, 33961781]; SP7 (IntAct/BioGRID) [PMID 32296183]; TBC1D7 (IntAct/BioGRID) [PMID 32296183]; UBE2D1 (IntAct/BioGRID) [PMID 32296183]; UBE2D2 (BioGRID) [PMID 26488816, 27779380, 29073062, 33093067]; UBE2D3 (IntAct/BioGRID) [PMID 32296183]; UBE2D4 (IntAct/BioGRID) [PMID 32296183]; UBE2E3 (IntAct/BioGRID) [PMID 32296183]; UBE2L6 (IntAct/BioGRID) [PMID 32296183].
TRIM62 interacts with UBXN7 (IntAct/BioGRID) [PMID 32296183]; UTP25 (IntAct/BioGRID) [PMID 32296183]; VIM (BioGRID) [PMID 34079125]; WHAMMP3 (BioGRID) [PMID 33961781]; YJU2 (IntAct/BioGRID) [PMID 26186194, 28514442, 33961781]; ZRANB1 (BioGRID) [PMID 33853758].